Gene set: PMC10902128__F4
Species: Homo sapiens
Database: Harmonizome dataset PFOCR Pathway Figure Associations 2024
Description: TGFB signaling pathway (Pathway Figure Optical Character Recognition, )
Study: PMC10902128
Link: https://pfocr.wikipathways.org/figures/PMC10902128__F4.html
Set type: pathway
Association: protein-pathway associations extracted from figures in published literature
Measurement: association by literature curation

Genes (10):
- APC (APC regulator of Wnt signaling pathway)
- BCR (BCR activator of RhoGEF and GTPase)
- CAT (catalase)
- CD4 (CD4 molecule)
- FADD (Fas associated via death domain)
- SMAD2 (SMAD family member 2)
- SMAD3 (SMAD family member 3)
- SMAD4 (SMAD family member 4)
- TRADD (TNFRSF1A associated via death domain)
- TRAF2 (TNF receptor associated factor 2)
